Lisch epithelial corneal dystrophy
Xenopus tropicalis, Alliance of Genome Resources disease annotations

An epithelial and subepithelial dystrophy that is characterized by bilateral or unilateral, gray, band-shaped, and feathery opacities that sometimes appeared in whorled patterns and that has material basis in the MCOLN1 gene on Chr. 19.

Identifier: DOID:0060450
Synonyms: band-shaped and whorled microcystic corneal epithelial dystrophy; LECD
Parent terms: is a epithelial and subepithelial dystrophy; is a X-linked dominant disease
Evidence codes: IEA electronic annotation

Associated genes (1):
- mcoln1 (mucolipin TRP cation channel 1): implicated via orthology, IEA based on MCOLN1 (Hsa)
